Relations of Homo sapiens CT62 in curated interaction databases, through Pathway Commons

CT62 interacts with UBE2O (BioGRID) [PMID 36273042].